# Infiltrating macrophage, Brain, Glioblastoma

Organism: Homo sapiens
Source: CellMarker 2.0
Tissue: Brain
Condition: Glioblastoma

Marker genes (6):
- CD68 (CD68 molecule): experiment (PMID 32764562)
- ITGAM (integrin subunit alpha M): experiment (PMID 32764562)
- PTPRC (protein tyrosine phosphatase receptor type C): reported as CD45; experiment (PMID 32764562)
- CD172ab: experiment (PMID 32764562)
- CCR2 (C-C motif chemokine receptor 2): experiment (PMID 32764562)
- CD14 (CD14 molecule): experiment (PMID 32764562)

Papers: Immune phenotyping of diverse syngeneic murine brain tumors identifies immunologically distinct types. Nature communications 2020 (PMID 32764562)
